Transcription factor: ZNF280B (zinc finger protein 280B)
Species: Homo sapiens
Database: ChEA3 tissue library, all tissues
Content: genes co-expressed with the factor in samples of this tissue

Co-expressed genes (300):
RGS9, LSM12, CCNE2, TMEM33, RHOXF2B, BAG4, CNOT9, THAP5, SYT14, FAM76A, RPL7AP28, TRA2A, MARVELD2, MORF4L1, TOM1L1, TSPYL1, SLC25A24P2, PTEN, SAR1A, MIX23, MEIOC, BROX, RP11-628J14.1, PAFAH1B2, PCDHB1,
MRPL50, TMEM41B, FBXO33, FLVCR1, MYO3B, RRP15, ZNG1E, NUDT19, PDGFA, LRRC37A, SLC29A4, TOR1AIP2, SET, GBP1P1, MTHFD2P1, ANKRD10, RP11-93O17.2, SLX4IP, RRP8, STXBP5, SEC22B, TRIM59, BCL10, CHP1, RHD,
C6orf62, POGLUT1, SRSF6, CSNK2A2, RIC3, RHOXF2, SKIL, TMED6, RP11-515E23.1, C1orf174, PDZD7, MIXL1, ZNF483, EIF4E, SYCP3, KLF17, CTD-2266L18.1, CCNC, TCF23, KDF1, CGRRF1, CARMIL1, CDKL1, POLR1C, PRXL2C,
SLC30A7, TTC39C, RO60, TLK1, TIAL1, RBBP5, RP11-324H7.1, SPAG16, CTC-543D15.1, STRN3, PCNX2, RP11-154D6.2, DNMT3A, FNIP1, TBL1XR1, PALS2, NKX2-2, RAD52, RSKR, GPLD1, ESCO2, NR6A1, SCG5, AC000367.1, FXYD2,
THUMPD1, PPP1CB, CCDC150, PPM1N, PDE11A, SPATA17, TMEM209, INS, IAH1, HMGN1P14, KIAA1210, SLC60A2P1, SPATA4, ZNF570, ZDHHC2, METTL16, SLC25A24P1, ZNF347, CBR4, CSNK1A1, MIER1, ETNK1, STK31, ZNF66, ADNP,
ZNF563, CNOT2, EYA3, HAUS8, PCDHB11, SHISAL2B, C10orf95, LYPD4, OPRD1, CPEB1, ZNF578, RP11-24B13.2, PCSK2, TMTC3, ZNF688, SPCS1, PARD6B, ZNF568, RP11-503N18.5, TMED4, NAA20, SPMIP5, STPG1, GTSF1, TSLIG1,
CCT6P2, GSTO2, DCLRE1C, SENP5, PSMB5, PTS, AC144530.1, MRPL42, ZBTB8B, ZNF286B, EIF2S3, MARCKSL1P2, RP11-617J18.1, DCUN1D4, PDE6A, SAR1B, RGPD5, RSRC1, RP11-460G11.2, VSIG10, ALG14, ZNF215, DCP1A, ZNF100, DCUN1D3,
TMEM239, CHST5, AEBP2, TMPRSS12, SUZ12P1, ICA1, RIN2, CNR2, ZNF286A, PTBP2, TPRXL, NUP43, TMX1, RP5-928E24.4, ZNF702P, CAPZA1, CCDC89, R3HDM2, SCG3, TFAP4, U2AF1L4, SAMD12, EFCAB3, PGBD4, CTD-2521M24.4,
ZNF557, XPNPEP3, ANP32E, FAM217A, SLC36A2, B3GNT7, GJD2, VLDLR, RP11-307A17.2, STON2, NOG, Z97634.3, ZNF835, CCDC27, C1orf56, DZANK1, LRRC37A9P, AFMID, PHKG1, LCLAT1, DAAM1, RC3H1, ZFP92, NCMAP, PAK1IP1,
CFAP97D1, ERO1B, SRP19, RPS2P45, SHOX, PIAS2, ABC7-42418200C9.1, ATP1A4, CACNA1D, UBTFL11, LIN7C, BTF3L4, MAPK1IP1L, CXADR, RP11-123C21.2, PFKFB2, DYNC2LI1, PPP2R5C, TOMM5, HTATSF1P1, ELL2, MTPAP, GGPS1, SCGN, GPATCH2,
RP11-484L7.1, MOGAT3, GDAP2, RP1-34L19.1, AC083899.1, PRDX3, AC016712.1, SDHAF3, ACSM3, USHBP1, LMO1, BARD1, CFAP92, NANOG, ZNF19, LLNLF-187D8.1, GYPE, CEACAM22P, GCNT4, SIX3, AC156455.2, FBXO48, CRPPA, TOPAZ1, RP11-111M22.2,
TBPL1, TRMT5, FAM9C, CACNA1A, ZNF397, EFR3B, PPIE, MRPS23, AP006285.1, AP006285.2, RP4-635E18.9, RP11-358L22.2, RP5-1000K24.2, DMRTB1, DPP6, ZC2HC1C, SKA1, SAG, RP11-350G24.2, TMEM68, COPS8, CBX6, SBNO1, MRPS17, FAM204A
